# Endothelial cell, Stomach, Gastric Cancer

Organism: Homo sapiens
Source: CellMarker 2.0
Tissue: Stomach
Condition: Gastric Cancer

Marker genes (14):
- CD320 (CD320 molecule): experiment (PMID 34745098)
- CD34 (CD34 molecule): experiment (PMID 35229032)
- CLDN5 (claudin 5): experiment (PMID 34745098)
- ENG (endoglin): experiment (PMID 31067475, 32060101, 34745098)
- FABP5 (fatty acid binding protein 5): experiment (PMID 34745098)
- KDR (kinase insert domain receptor): experiment (PMID 35087207)
- MCAM (melanoma cell adhesion molecule): experiment (PMID 31067475)
- PECAM1 (platelet and endothelial cell adhesion molecule 1): reported as CD31; experiment (PMID 30105548, 31067475, 32060101)
- PLVAP (plasmalemma vesicle associated protein): experiment (PMID 34745098, 35087207)
- PTPRB (protein tyrosine phosphatase receptor type B): experiment (PMID 35087207)
- RAMP2 (receptor activity modifying protein 2): experiment (PMID 34745098)
- SELE (selectin E): experiment (PMID 32060101)
- SELP (selectin P): experiment (PMID 32060101)
- VWF (von Willebrand factor): experiment (PMID 31067475, 32060101, 34745098, 34976204)

Cell Ontology: CL:0000115
Papers: Single-Cell Genomic Characterization Reveals the Cellular Reprogramming of the Gastric Tumor Microenvironment. Clinical cancer research : an official journal of the American Association for 2020 (PMID 32060101) | ADAMTS5 acts as a tumor suppressor by inhibiting migration, invasion and angiogenesis in human gastric cancer. Gastric cancer : official journal of the International Gastric Cancer Association 2019 (PMID 30105548) | Dissecting the Single-Cell Transcriptome Network Underlying Gastric Premalignant Lesions and Early Gastric Cancer. Cell reports 2019 (PMID 31067475) | A Dynamic Transcriptome Map of Different Tissue Microenvironment Cells Identified During Gastric Cancer Development Using Single-Cell RNA Sequencing. Frontiers in immunology 2021 (PMID 34745098) | Single-cell RNA sequencing reveals a pro-invasive cancer-associated fibroblast subgroup associated with poor clinical outcomes in patients with gastric cancer. Theranostics 2022 (PMID 34976204) | Single-cell analysis of gastric pre-cancerous and cancer lesions reveals cell lineage diversity and intratumoral heterogeneity. NPJ precision oncology 2022 (PMID 35087207) | Fibroblast-derived LPP as a biomarker for treatment response and therapeutic target in gastric cancer. Molecular therapy oncolytics 2022 (PMID 35229032)
